microRNA set: AGUGAUU
Species: Homo sapiens
Database: miEAA, miRBase Seed family mature

microRNAs (1):
- hsa-miR-8062
